Set: POU4F3
Species: Homo sapiens
Database: Harmonizome dataset JASPAR Predicted Human Transcription Factor Targets 2025
Link: https://ncbi.nlm.nih.gov/gene/5459
Set type: transcription factor
Association: target gene-transcription factor associations predicted using known transcription factor binding site motifs
Measurement: association by computational motif search

Genes (2500):
AKAP17A, CST8, DCDC2, TMEM225B, ITGA10, H4C15, API5, CRLF2, OR8H2, GUCY2D, OR4S1, GSTA5, H3C7, ABCA10, GMNC, BUB1B-PAK6, OR8U1, DDI2, AKR1C1, OR11H4, TFEC, VN1R5, GOLGA8T, GOLGA8H, PPP4R4,
UGT2B10, DHRS9, MEP1A, MTO1, LYZL1, UBE2E3, OR4N5, FUNDC2, GOLGA8J, OR4K5, OR2G3, GIMD1, CGAS, GALNTL5, HTR1F, KNL1, TTC1, FCRLB, TMPRSS15, SLCO1B1, CACNG8, IFNG, IQCJ, KLRC4-KLRK1, GPR52,
IGFL4, SLC25A46, IL36RN, CCDC172, OR2L2, IFNA8, CXCL10, FPGT-TNNI3K, OPN3, ATP5MGL, PNKD, TERF2, RPGRIP1, CDH19, OR2L5, MRPL37, MFN1, ADH7, OR8J3, ASB17, RPA3, GOLGA8N, CPNE2, CD160, CLEC17A,
ERICH2, KLHL41, EIF4EBP2, OR2AK2, OR51A7, OR4C15, CLDN10, APOOL, PLSCR5, CDK1, RFC3, FGB, GLYAT, PCDHA3, DRC2, ZSCAN9, MYOZ2, RB1CC1, MYRFL, HEBP2, CCDC54, ANXA10, TRIM15, ODAM, CEP290,
OR51L1, DNAJC12, TLCD3B, KLRC1, SLC26A7, TNIP3, OR2L3, SLU7, OR11H7, COPS2, TUSC3, CPA4, TMEM17, IFNA21, IFNA1, PCDHGA9, CXXC4, PMEL, FGF12, ZNF536, SPATS2L, DEFB114, SLCO1B3, KIF3B, LURAP1L,
MBNL2, DSCAM, EMB, MMP12, OR4C6, SLC5A12, PCDHGA7, PCDHA2, GPR22, HTATIP2, CA1, KAT14, XPOT, TRPA1, PRR23D2, MCTS1, NT5C1B-RDH14, SPINT4, CEP97, OR8B12, CD163, OR4C16, MLST8, CPB2, SELENOI,
IL17F, VTA1, ANXA9, PFAS, H2BC4, LGSN, OR4K2, OR56B1, SLCO1B3-SLCO1B7, TTC36, CAPNS2, UGT2B4, SPDYE8, POSTN, OR5L2, EYS, TEX13D, FSTL5, LY6G6F, SLC39A13-AS1, RGS18, WDR76, ARHGAP11B, GRID2, GYPE,
GABRA1, ACSM3, GARIN1B, PELI2, SPX, ANO3, SPTA1, COBLL1, DHRS2, HEPH, CLDN23, CPHXL2, PKD1L2, ZBBX, CARD6, VPS72, BCKDK, LRRN3, ADPRH, LOC100996750, OR2T5, PYROXD1, SOSTDC1, GALNTL6, SDHAF1,
AMY2B, TAAR9, KRT24, OR2K2, KYNU, OR4P4, COQ10A, LIPF, NR5A2, CYP4X1, ST3GAL4, PIK3C2G, OTX2, ARHGEF18, PGBD1, AKR1E2, MUC4, COL28A1, OR4C11, TM4SF5, MYH4, DMRTA1, SPDYA, PRKG2, NLRP2B,
IFNA7, OR52K1, AGR3, CHRM5, DLC1, OR8H1, SPMIP10, RNASE9, OR9I1, SMIM18, SELENOP, DEFB113, TAAR8, PTRH2, IFNA13, OR4Q2, OR6N2, OR5T1, CHMP7, CR2, OR6K3, STXBP3, IFNA16, UGT2A1, ABCA9,
TCTN2, SSB, CELF5, OR11H1, OR11H12, TRIM49D2, NAALADL2, OR52D1, ZNF345, OR4K14, LIPH, SCHIP1, PABPC3, KLF7, KDM4F, DDX18, SULT1E1, ZNF317, ANKRD30B, BPNT1, PCDHA9, H2AC11, OR4K1, OR8H3, TTPAL,
F13B, ANGPTL3, DOT1L, POLR3F, PP2D1, AGTR2, OR6C3, CCDC152, EYA4, ZBTB40, KIFAP3, CFH, HTR3E, OPN5, PPP1R15A, PARP15, CYLC1, LONP2, TCEAL1, RADX, TCEAL4, CLCA1, ZNF879, RAB6C, OR5D18,
CDC73, ZNG1E, EFCAB3, GOLGA8Q, LINC02762, LRRC70, ULBP2, NPIPA5, GDA, CD163L1, SMARCAD1, ABCA8, NFKBIZ, OR6Y1, SNRNP35, MRPS30, TENT2, RAB34, CUBN, OR51F2, DSG4, FMO4, PCDHA6, GNAT3, DUS2,
PCDHB6, GOLGA8B, TSHB, TMIGD3, UBN2, RGS1, DEFB131A, ZNF614, HEPACAM2, IFNA2, LIPJ, CSN1S1, OR4F15, YIPF4, TMPRSS11B, TECRL, ST6GALNAC5, AREG, APOBEC1, FABP2, SMR3B, VN1R2, ZC3HAV1, SMYD1, OR52J3,
GIMAP2, SLC3A1, IBSP, IMPG1, OR2A2, GNG11, OR4M2B, LECT2, SPINK14, CREB5, MAP3K19, IL26, MYH8, OR2T10, BCL2A1, RNLS, ALDH8A1, CALHM4, CD200R1, AFM, ACER3, RRAGB, ADGRL2, USP25, DEFB131B,
CYLC2, MYL1, CLEC2D, TULP2, GABRR3, GOLGA8F, TEX46, VAPB, GOLGA8S, SLC22A5, GALNT3, GYG2, H2BC9, EPGN, HSFY1, SNX24, ASB14, CCDC81, MYPN, GOLGA6D, GOLGA6C, GOLGA6B, PLSCR2, IL33, RXFP2,
PORCN, PLAAT1, ARL13A, ITGB5, KRTAP15-1, SKAP2, NAB1, CA3, LRRC69, TRAPPC3L, VCX, SMG8, OR4F17, SERPINI2, ROS1, GNG2, RABGAP1, CRB1, AMPD1, NGLY1, DEFB107B, TMEM52B, FBN2, SRSF8, NOX3,
OR6C68, UGT2A2, SEC23A, DEPTOR, ZRANB1, SLC22A9, CNKSR2, DCAF8L2, OR5M1, SSBP1, PTTG1, PKD2L2, MFAP1, TRIM51G, PRPS1L1, VAMP7, IGIP, ARHGAP11A-SCG5, NPVF, ARSG, BTNL2, N4BP1, LIPI, SLC26A3, GJA9,
OR6C2, OR10AG1, DEFB112, MRPL54, DRICH1, KMO, EIF2S3B, USH2A, BMPER, LPL, TDRD7, OOSP4A, FUT2, GBA3, MAGED2, TECTB, SLC22A10, TMPRSS11F, OR6F1, RGS21, VSIG2, FBXO28, SNRNP48, CFHR4, DNM1L,
OR2T33, CBLN2, REG1A, SNX12, EFCAB8, OR5D16, RIPOR1, SPATA9, LRRC39, REG4, ZNF554, HNRNPA1L3, MCCC2, BMP4, WNT16, ANKRD33, OTUB2, LINC02893, GLB1L3, CD200R1L, TMPRSS11D, SMIM10, KERA, POLR3B, XCL2,
DEFB126, MGP, TRIM64, NECAP1, DEFB134, SLF1, SPMIP7, SULT1C3, OR3A1, GNL2, IFNW1, OR1J2, PXYLP1, KRT23, ANXA13, MACIR, COQ7, KCNMB3, IFNE, PGAP1, OR6C6, MED21, LRRC31, TCEAL2, OR56B4,
OR2L8, STK11IP, RPL23A, OMG, ACKR4, TRPS1, APBB1IP, AKR1C4, SLC44A5, CYB5R2, LY6S-AS1, CFHR3, RRH, SMUG1, EIF5AL1, OR5AL1, ALOX15B, MMP10, IFNA14, SERTM2, FMC1-LUC7L2, CXCL9, OR5T2, P2RY10, OR5K4,
KRTAP13-3, SPMIP11, UBR3, CAVIN4, ACE2, RGL4, SLITRK6, ATP6AP2, PDE4DIP, AK4, ARL4D, UGT2A3, CPA2, OR8I2, ADH1A, EPYC, ACTL8, COL14A1, ZNF675, BCO2, GPR141, TRIP4, PCLAF, CRISPLD1, OR10C1,
CDH10, FAR1, PBX1, PMPCB, MGAT4C, KDM1A, KRT28, DOP1A, MSR1, DMAC1, DEFB127, BMX, CFI, GCG, DGKB, DKK2, TCHHL1, OR5P3, CD46, TECTA, CR1L, OR52I1, PCDHGB5, FANCD2, PDHA2,
ZKSCAN3, LMOD2, DRC1, SLC25A48, NUBPL, PNLIPRP3, GOLGA6L22, GOLGA6L25, OR52A5, TNFSF8, FOXC2, WFDC11, OR2T3, TMPRSS11A, LIMS1, DYNLT5, SLC15A5, AGO3, CLSTN3, HNRNPCL4, SGCD, GNRHR, MRPL47, NDUFB5, FAM151B,
ASB11, RPA4, ZNF107, EBLN2, OR10H4, ZYG11A, PCDHB14, CYP2C9, BDH1, RFTN2, DACT1, ABCC11, ATG4C, OR2D3, IFNA5, OSTC, CLRN3, PCDHGB1, CTSC, GPR65, SLC2A2, AP1AR, G6PC2, DAPL1, KRTAP27-1,
TNFRSF19, KLRC4, SLC38A1, GMNN, SHOC2, LPA, MBOAT4, TAS2R10, PCDHA11, GRXCR1, CDC14A, OR5L1, MARCHF7, NPL, CLEC4G, NUBP2, HLA-G, FAM153A, OR51A4, OR4A47, WFDC10A, SNRPN, OR2L13, NDUFS4, SPINK4,
MUC7, CTR9, LY96, TMC5, OR4K13, OR4L1, NBPF19, CRLS1, ZFYVE16, GPR82, OR2G6, COMMD3-BMI1, SUCNR1, COMMD3, NBDY, MGAT4A, ZNF251, DYNC2LI1, MYC, DEFB125, HAO1, GYPB, KIFC3, SMIM30, STRIT1,
TMLHE, RBM14-RBM4, CDH18, TJAP1, ZNF486, CDC42SE2, PLN, C1D, GARIN2, CCR2, PPIG, ZNF66, HTR3B, KLHL6, TRAT1, HSD17B6, PDE6H, IL12RB2, KLB, ZNF880, OR7A5, TRUB1, KCNJ2, SLC34A2, ZNF587,
EXT2, MEF2C, HSFY2, UBQLNL, SLC18A1, LUM, RYR1, GHRHR, PCDHGA3, FAM240B, GP2, MNDA, RINT1, TRIM13, KGD4, OR52E1, LSG1, LRRC28, ID4, CD226, ZNF585A, RECK, PCDHA8, OR14J1, IGSF6,
GBP2, STAB2, OR4C45, CPAMD8, CNTNAP4, ZAR1, ZBTB33, ROCK2, CRNKL1, ZFX, KRT12, PDE11A, INSL5, ZEB2, FAM8A1, COX7A2, TM6SF1, NLRP11, OR4C46, ITFG1, COPS3, GLRA2, PLPPR5, PM20D2, TMEM98,
EXOSC3, RNF114, PIK3CG, DUSP19, ATP1B3, IPO5, CCDC126, GRIA4, DNAL1, SSU72L5, MPZ, PRNP, ANKRD37, GPRC6A, DTX2, ZPBP, BCHE, RFLNB, OSTN, TM4SF20, SOD3, TRMT11, TLR4, ZC2HC1B, OR10G7,
PITRM1, ZFAND2B, EVI5, ANKS1A, TAF11, PCNX4, LRIT3, RIOK1, OR10A5, DPPA2, BNIP3L, HAUS6, UGT2B28, OR8J1, AGTR1, IDO2, TMEM150B, NELL2, GRIA1, RAD54L, RPGRIP1L, TXLNB, SH3YL1, FNDC9, L3MBTL1,
ENTREP1, GLMN, NLRP8, HTN1, RBMXL2, MUC19, TMEM207, POLR1A, TRIM22, BZW1, HEMK2, CCDC91, ATP6V1G3, ARID5B, OR5H1, TM9SF4, SLC25A21, PHKA1, OR4Q3, CLDN6, TAFA4, TPD52L1, NR2F2, SORBS2, PCDHA5,
SULT1B1, KRTAP6-3, RBAK-RBAKDN, COLEC10, NXPE3, OR13D1, SOX17, DAG1, SLC22A13, OR1R1, MYOM1, ZNG1B, SPRYD4, CAPN7, NMUR2, TMEM86A, SRI, SLC38A6, DDX53, IL10RB, ZNF397, KDM3A, PRRC2C, ANGPTL1, ZBTB10,
ICOS, KIF20B, KLF5, ZNF283, IFNA17, ABCB11, PCDHB12, IL21, CFAP47, HTR3A, MISP3, PSMA6, DCLRE1B, F8, OR52K2, HSD17B13, SP140, OR9H1, GPR15, KRTAP9-4, BPIFC, CDKAL1, PALLD, CALHM5, CD83,
DYNAP, NPR1, IL6, DYNC1I2, KRTAP19-6, COL19A1, RNASEL, PRAMEF33, GAPT, ASDURF, KRTAP19-3, NRBP1, NPIPB3, NPIPB4, NOBOX, IFNA4, NME9, AKR1C8, KCNJ13, PCDHB15, TRIM55, CDK15, OR4A5, SRD5A3, NKAPD1,
PGLYRP2, ABCG1, FLACC1, PCDHA13, MACC1, MAP3K4, LEMD3, ZNF765, RSU1, EHHADH, JCHAIN, PCDHB3, PTPRQ, VCX3B, GZMK, CD53, MRPS35, ZNF705A, KIF5A, CATSPERB, PDPN, PLPP6, FRY, ANK2, OR8U3,
OR5D13, PIAS4, P2RY8, FRMD6, KRTAP9-1, UBAP1L, SLCO1C1, OR5T3, NTS, PCDHGA10, OR10G3, GABRA2, AADACL2, ABRAXAS1, F11R, LUC7L2, SHQ1, DEFB110, MTMR2, OR2F1, ATG10, PSMC2, TRIM43, ITPRID1, CYP3A7-CYP3A51P,
FNDC7, CHST7, SGPP2, MROH9, NSG2, NLRP12, OR5D3, ZDHHC2, RASSF9, FGFBP2, RNF141, PAPOLG, SCG2, ZNF160, LSM6, MYH13, TRIM51, UBE2NL, SRPK2, DDR1, OR5B3, SPINK5, AQP8, TMED9, PCDHA10,
SLC40A1, STOML3, ERCC6L2, GNAO1, LRRFIP2, FHIP2A, COPS5, OR4K15, DEUP1, CD101, SLITRK5, ASCL3, CASP8, PCYOX1, SH3BGRL, LRP12, UQCRC2, ATF6, PPARGC1A, FFAR4, RAB33B, OR1L3, PLGLB1, LEUTX, ABCB4,
IRAK1BP1, PRSS38, EFCAB13, FRS2, UBE2A, BBX, OR5AS1, OR6C65, HNRNPA1L2, VNN2, OR4M1, TASOR2, HIVEP2, ARMCX1, PTPN22, PLAAT3, ZNF451, TMEM139, FIG4, ABCA6, ANKRD42-DT, AZIN1, MAPRE2, ASB9, OR6N1,
CIITA, KCNH5, NEBL, DSG3, AAR2, TAS2R39, PSMC1, RPL11, OLR1, ST6GALNAC3, SMCO1, BRMS1L, MYH10, CHD1L, XIRP2, RPN2, BABAM2, USP43, ABCB1, TMEM178A, OR7C1, DEFA5, PPP1CB, RALGPS2, GTPBP1,
PLCD4, SUN5, AMBP, OR4B1, ALG10B, CSDE1, DYTN, PCDHB5, CCDC70, ZNF92, OR7D4, RPS24, OR6K6, ATF7IP, METTL21C, SBDS, NNT, SEC23B, ASIC2, DAPK1, GABRG1, RTP5, OR12D3, CNEP1R1, GRAMD2B,
PITPNC1, WDR17, VDAC2, ARMCX3, STX11, EIF3C, IL20RB, IST1, MPV17L, HECA, NF1, XPR1, CNN2, ARG2, NLRP4, MYL7, PCBP2, EPHX4, GSTO1, ABCB5, GZMH, DNAJC18, PACRGL, OXSM, KRTAP20-4,
CCDC169-SOHLH2, SEC11C, DSPP, TMEM71, OR51E2, OR51C1, MARCKS, KLHL4, UGT1A3, NANS, KRTAP4-1, INTS6L, UBE4A, KRTAP1-3, BICRA, FABP9, TM4SF4, SYNGR1, ARTN, ZEB1, PRKD1, RTN4IP1, CRYBA1, OR13C5, SNRNP70,
NCOA7, ATP6V1E1, INSIG2, IGF1, MIOS, ZFAND3, VGLL1, TRIM39-RPP21, CFAP91, RNF19A, RBM28, PLS1, HERC3, MSTN, SLC25A26, USP20, SMC5, LAMP5, RNF212B, HOOK3, OTOGL, WDPCP, MGA, ZNF114, ENTHD1,
KRTAP19-5, IYD, TSFM, CER1, RASSF6, KANSL1, PCDHGA2, OR6A2, ASB15, TRAM1L1, RPL4, LMNTD1, ABHD5, ARHGEF7, TRIML2, RERG, FCRL4, TTC23, SGK3, BAAT, OOSP4B, FKBP1C, PRDM7, PDCL3, PLCB1,
KRTAP4-5, ZDHHC22, ARMH3, BAALC, SPATA18, ANKRD53, RPS6KA6, EIF4H, ECSIT, PTPRU, YY2, HSCB, ZNF484, ZNF2, GOLGA6L9, OOSP2, ATMIN, SF3B2, OR2T8, SDC2, PNLIP, OR2T4, ARIH1, ST8SIA1, KCNF1,
TCEAL6, CHAMP1, ITPRIPL1, INPP1, TOM1L1, TAAR2, SFRP4, GUCY1A1, SLC35F3, ACSM6, SMARCA4, OR10A4, ASAH2B, ERVV-2, RBM44, CDRT4, TEX15, P2RY12, TMPRSS4, NREP, PDE6C, DUSP12, MEI4, FRG2C, TMEM191B,
ARL14EPL, OR4K17, BCO1, SPACA3, LALBA, VWA2, RPAIN, TMC2, MRPL50, SH3BP5, TMEM106A, ZNF24, IVD, NXNL2, DMRTB1, TRAFD1, TNFSF18, PFKM, L3MBTL3, ZNF431, ZNF257, OR7C2, MAGEB1, PLA1A, GAD1,
RAB30, DNM3, MYO16, UTS2, NUP205, MAPK6, A4GNT, SLC19A1, SGF29, SPAG1, SNX7, RIN2, GRM3, SOCS4, OR6C76, NOX1, PARP4, BZW2, MAGEB10, NECTIN4, OR13C2, CD1E, SEMA3A, IFNA10, OR9G4,
TOX4, CMTR1, POU2AF2, NPIPB6, OR4F29, OR4F16, NFKB2, TRIB3, MEI1, GULP1, C1QTNF9, TASL, GFPT1, ACTL7A, OR5J2, TMT1A, PIN4, FGA, ATP11C, ZNF85, CCDC7, CMC2, UBQLN2, KRTAP9-8, LYPD5,
CACNA1D, PCDHB8, ZNF18, KRT77, KRTAP4-9, KRCC1, IL9, IFT43, MIX23, RNF180, WWTR1, TMPRSS11E, CD3E, TCN1, FASLG, DNASE1L3, CADPS, MREG, CNNM1, TRMT5, CRISP3, TMEM156, CCDC178, KLRF1, LMO3,
CAPN2, ARID1B, CRY2, SLTM, FYCO1, KRTAP20-1, ZNF311, GTF3C6, CTSV, TRIM24, CACNB3, NDUFA2, DDX60L, OR1C1, SHROOM3, TTC14, TRAF1, VWC2L, OR9G9, PHF20L1, TBR1, MALRD1, MAPK15, PLEKHG2, OR52P1,
EXOC3L1, ZNF770, OR14L1, KRTAP4-3, UNC13C, LRRK2, IQCJ-SCHIP1, TAFA2, DEFB109B, OR13C9, LARP7, C8A, PCDHA4, PEX11G, TNFRSF17, GPR18, CARHSP1, KRTAP20-2, MARVELD2, OR8D4, EXOC4, EXO5, MMP13, ZBTB6, OR52N4,
NMBR, PPDPFL, FCRL5, SLC61A1, IFIT1, KCNJ16, DPF2, SSU72L6, MAGED1, GOLGA7B, GEMIN2, SIGLECL1, SPATS2, LRFN3, ABCC2, ABHD10, RAB9B, GLIPR1L1, HSFX3, RMDN1, BIRC5, GYS2, CLCA2, FOXR1, ZNF776,
ERCC1, UBTFL1, POLR2K, GCM1, PLA2G4A, OR4S2, OR12D1, CCDC74A, BTNL8, RAB40AL, MCU, UQCRHL, RSPH10B2, CPHXL, ZDHHC23, SGCG, FANCM, RTL8C, ZBED11, COPS4, PTPMT1, PLCL2, RBMY1D, KRTAP6-1, COG6,
RBM41, SMPX, OR4E2, CASP5, OR10G8, JAM3, RNF185, OR2A25, RHOB, CLRN1, TYR, KLKB1, OR14C36, ARHGEF38, PDXDC1, TEX47, KRTAP21-3, KLHL7, DMTF1, RMND1, SPDYE11, SPDYE17, MSANTD3, SLC26A4, PRH2,
OR4A16, FDCSP, DNAAF19, CSNK2A2IP, APOBEC3C, PFDN4, OR8D1, UHMK1, PCDHA1, NIPAL3, IL22RA2, PCDHGA5, STX19, NXF3, OR5B12, SOD1, SEC24B, JCAD, NACA, ZSCAN4, C1QTNF1, BRINP2, TMEM212, MSGN1, ZFHX4,
OR5K2, DGUOK, CA13, LRRC37A3, RGSL1, UMPS, RGS9BP, AKR1C3, ARL8B, JAK2, SLC39A8, EIF3B, TP63, CASP10, IMPG2, GPAT4, ZNF670, STRADB, CASQ1, CNOT8, ADGRF1, ZCCHC13, OR5D14, NIPSNAP3A, KCNA10,
SUB1, WASH8P, H3-3A, PLBD2, CBY3, NDNF, TRIM26, FAM199X, ERMN, EFCAB5, GPR85, RAP1B, HFE, INO80B, CMC4, IFNAR1, OR2A7, SLC28A2, HMOX2, LRRC19, CBFA2T2, HPS3, SLC35E3, OR2T27, KDM4A,
NME1, DRC8, HSD3B2, RNF125, OMD, TAX1BP1, ZNF260, PCDHA12, RHOXF2, ARHGDIB, AMTN, PRKAR2B, ZBTB1, GSTA4, ABCC10, COL4A6, MRO, PHF14, PCDHB7, CDH12, MMRN1, PRR20G, PSEN1, UBASH3A, SCML4,
CABCOCO1, CTXN3, MAGED4, FBXW12, NLRP7, CLDN12, KRTAP3-1, TMEM179, MDFIC, POLR3G, ATP12A, MRPL35, OR1I1, PI3, ELK4, ANKRD36, EIF5, RUNX2, NBEA, TXNDC9, MRPL15, OR2T12, PPP1R21, PGC, DTX4,
ATP7A, PGK1, CLDN20, PIAS2, ZIM3, PPIAL4E, CSTF3, GOLGA1, TNFSF13B, VHL, HMGN5, ADHFE1, TSHR, TEX36, OR8G3, DHDH, CLVS1, RBM11, TAS2R13, ZFP2, PSMA3, METAP2, CHIC1, NXF2B, SLC39A14,
NHLH2, PRAMEF20, SERF1A, SERF1B, MRLN, KRTAP19-1, TXLNA, ITGAM, DEFB130A, DEFB130B, SLC39A12, TRIM6-TRIM34, CEACAM21, BCAS3, SPART, TOGARAM2, ATXN7L3B, GSTO2, INTS8, ATPAF1, HHAT, INSYN2B, KLHL8, GPR160, DEFB105A,
OR51T1, PTGFR, MTHFD2L, CYBB, JAML, KCNU1, STATH, SLC28A3, GPR34, PRR20E, RCBTB2, MGME1, GJA8, ZFY, C4BPA, DIO2, THG1L, CCNDBP1, ZNF500, PDP2, BAZ1A, EHD4, PCCB, ZC3H11C, PPP1R16B,
CDC42BPA, PRAMEF14, NEIL3, GRWD1, LACTB2, SLC30A6, INPPL1, EIF5B, OR10H2, MSH5, EXOC1, NXT2, MDFI, STAM, NUTM2G, ARID2, OR2M5, LRRTM3, GALNT5, ANAPC16, GPR174, TEK, EP300, BBOX1, KRTAP19-2,
OR6C75, CAMK4, ADH1B, GFRAL, GPR88, CYP4Z1, OR8K3, TTC23L, FBF1, MIGA1, CCDC83, CDC5L, APOH, ISG20, PRRX2, PMF1-BGLAP, FMO5, PCDHB16, MED9, DAZL, FKBP7, ECRG4, ZNF718, BMP10, ZNF90,
TBPL1, AKR1B10, CTAGE8, TOP2A, HJV, TAAR1, KCTD5, DISP1, ATXN7, HRNR, ALG13, HOXD11, SLC25A23, RBM7, SERPINA2, FKBP14, MLANA, DDX20, COX11, STXBP4, DHX30, OR5B17, NYAP2, VRK1, ZNF222,
TRO, KLRC2, CAP1, ZNF157, NKAPL, PRAMEF13, H2BW2, CD86, SIAE, KCTD20, SLC16A9, SSU72L3, PLA2G4E, RTF2, MMEL1, IFNL1, SAMD9, POFUT4, CHAF1B, ARHGEF33, PPP1R42, HOXA2, STAT4, OR4F21, SLC22A8,
RGPD4, OR10A7, SLAMF6, HERC5, BRPF3, ELMOD3, FOSB, TMED7, PEX19, SLC22A1, DNAI7, TSPAN33, HYLS1, SLC17A4, PFKP, RNF169, FGFBP1, CENPI, KLHL15, IGF2R, LYRM9, ZNF208, DUXB, KRTAP6-2, UTP14A,
PYHIN1, IFNB1, CLEC12B, UCHL3, COMMD6, GTF2H2C, MUC15, KRT10, MICAL2, SET, NICN1, B3GNT6, SUMO4, SERPINB3, CRISP2, IL34, OR51B4, RAB40A, OR2B6, RNF133, MTFMT, DEFB106A, TTLL3, ITGBL1, OR13G1,
SYVN1, SAP30BP, RECQL5, PRKAR1A, FRRS1, SPDYE13, TMED3, ZNF334, HADHB, C1QBP, FOXO4, REM1, TAS2R42, IL9R, TAF1, PLP1, DPP10, KRTAP23-1, RNF220, CCDC73, OR2H2, TATDN3, KRTAP25-1, CDCP2, EPHA3,
MRAP, ZNF234, LRRC61, C1QB, SLC25A36, ARK2C, CLEC7A, C1GALT1C1, GPR171, MTRFR, DDX3Y, TLL1, NUDT15, SUCLA2, IARS1, SLC44A2, UBN1, TMEM191C, CD40LG, DDX56, SLC5A7, OR1B1, LCE1F, HVCN1, IFIT2,
HMBOX1, INTS9, NPPC, TNKS, CYP2C19, TSACC, LAIR2, ZNF93, OR4D10, TLR10, AGFG1, EHD3, CAPN14, PABPC5, ZFP30, APOL3, OR5W2, TIMP1, SPZ1, ETFRF1, SPMIP3, SLC13A2, HOXC4, GOLGA6L4, SMIM17,
ADD3, QRSL1, NSRP1, CASR, UQCRC1, CHGA, ZNF491, MT1HL1, GLRX2, IGSF9, TMEM244, PLPPR2, AKAP12, JPT2, EVI2A, TPH2, SEC24A, GYG1, GTF2I, SMR3A, PDILT, ATXN7L2, HM13, MRNIP, KRTAP2-3,
ZNF681, CCM2L, LDHD, SRP9, ECM1, SLC2A9, CXCR1, RNASE11, SLC13A1, ACSS3, RNF182, PGCKA1, OR2T1, INHBE, ZNF514, LCT, IRAK2, OCRL, ADAM21, COX16, SYNJ2BP, SYNJ2BP-COX16, BCAP29, NUF2, IL18RAP,
ANKFN1, XAGE2, OR8S1, TNFSF13, AEN, C1GALT1C1L, ZNF426, AGFG2, DNAH11, HEATR3, CALHM6, PPP2R3A, THRSP, SLC5A10, NAPG, LDHA, WDR26, FLG2, ODF2, RPS7, TRPC1, FOXD4L5, SEPTIN2, SEC14L2, PRDM9,
LDHAL6A, TBX5, CELA2B, AFTPH, OR5AR1, SINHCAF, NLGN1, KRTAP7-1, MCMDC2, DEFB104B, ZNF189, TAF2, HOXA5, IZUMO2, CSF1, CUTC, HLA-DQB2, EYA1, OR10K1, SH3RF2, OR1Q1, CRIM1, DYRK1A, CTIF, RGMB,
MFAP3L, CRACD, OR10K2, PHOX2B, EHD2, ZNF331, PPM1B, SLC25A31, RTBDN, ATP2C1, OR2J2, CABIN1, PCDHGB7, XRN2, WBP1L, MRPS9, THEMIS, SELENOT, CSRP1, KPNA5, GORASP2, FHL5, AK5, OR10T2, RGPD1,
PYDC2, TBC1D23, ZNF430, NDUFV2, FKBPL, GARIN4, ALDH3A2, TGFBR2, MRPS17, GMEB1, CLPSL2, ALLC, ATP13A5, CCDC61, VKORC1L1, HEY2, ERCC6L, KRTAP19-4, OR1L8, RAB11A, OR2Y1, PRAMEF15, PRAMEF5, TMPRSS2, PCDHB10,
TMTC3, CAPN1, FSBP, PPP4R2, RNF2, RTP1, RPS3, SLC2A3, RPS26, HLA-E, STIL, YJU2, RPS11, TRPC6, FBXO34, SLC6A7, DDX52, ZBED1, DHRSX, M6PR, DYNC1I1, CSRNP3, CARD8, ADAM22, INPP4A,
ST18, SEPTIN14, ACSM2A, DYNC2H1, LRTM3, IKZF3, ZFP42, SLC9A4, SLC6A16, OR2J3, COA4, PAAF1, CCL26, PKD1L3, PRCP, OR1J4, NLRC4, RBMY1E, SLC6A4, TINAGL1, ATAD3C, NEUROD4, WNK1, CHRNA1, DGCR6L,
SLC17A1, ALAD, S1PR1, SPATA21, VPS13A, FKBP3, RBM27, SEC24C, USP18, ZNF224, CHAC1, MARCHF6, HBS1L, NT5DC1, CCDC22, VWA3B, VPS25, MED6, TSR2, BMPR1B, OR5M3, VEGFD, NLRP10, GPATCH2L, TM4SF1,
NSF, DUT, ARHGAP33, IL17B, ZNF729, WDR19, TFAP2D, LRRC30, ABRACL, CMSS1, TLR7, HSD17B4, P2RX2, RAB14, SEC14L3, PRDM1, CD300E, ZNF778, SLC35A1, SCGB2A2, GRHPR, RAG2, RNF217, KLF9, SNIP1,
MS4A2, MMAA, PCDHGA6, CES5A, TMEM254, TRIM2, ADCYAP1, TTC8, SRBD1, OR1L4, KIR2DL4, SPEF2, UGCG, DAND5, DMAC2, ZNF677, OR6C74, ACMSD, FBXL5, MGAM2, ZNF583, TEX19, VRK2, GAS2L3, OR13C4,
EIF3F, KRTAP4-11, OR8G5, ARMCX5-GPRASP2, TCERG1, KCNN4, RNASE12, NAA20, STX8, CFAP52, SAMD9L, SPATA7, GPR21, EMC1, LIN37, OR1S1, OVCH2, FAM170B, ENPEP, ZNF22, TBC1D8B, ZNF596, HRH4, FBXW10, MIURF,
PVR, SLAMF7, ABCG8, NOTCH2, DTNA, HAS2, TIPE3, DCBLD1, EHBP1, RSL24D1, TMC1, SLC7A9, HEATR4, TIPARP, PDHX, MRPS27, PCDHB11, RANBP3L, SLC14A2, HTN3, TVP23C-CDRT4, NOL11, CCDC60, AKR1A1, HELT,
GPR6, LDHC, SCN2A, OS9, COL5A2, KRTAP1-4, B4GALT3, IGSF10, SCAND1, LRRTM4, MIPEP, ZNG1F, FUT8, DAB2, CYBRD1, SMIM47, RNF7, CPNE3, TMEM81, IGBP1, MYH15, EGF, SLC39A13, EID1, A2ML1,
OR56B2, PLOD3, SNTG1, SLC25A12, OR51A2, RPS6KA1, LRRC4C, STAP1, SLC18B1, SERPINB10, SLC4A4, BRIP1, WFDC2, FABP4, EEF2K, OR8K5, AKAP14, ALPK1, TMED7-TICAM2, PTP4A1, CSF2RB, CCNB1IP1, SANBR, NFKBID, POLR1B,
ITFG2, EBPL, SLC11A2, EDN1, SPDYE3, GCNT1, SERPINE3, PPP1R9B, LANCL3, TAS2R16, JAKMIP2, AMELX, IHO1, PAGE2, PAGE2B, EVI2B, CEP41, REDIC1, CHD9NB, NPIPB11, OR2A14, PTPRC, TTLL4, USP29, SLC25A18,
FGF7, UBXN8, SLC35D4, KRT20, ATAD1, NCAM1, OR10Z1, DAPK2, HYAL4, THAP6, FOLR2, ECT2L, PABIR1, BCAS4, KRTAP3-3, TSPAN6, MRAS, ARL17B, TSBP1, BRCC3, FOXG1, OR7E24, LRRC8A, KYAT1, GAGE12B,
ZNF396, TXNDC8, PYDC5, CHL1, VCPKMT, PLEKHG4, DCPH1, KCTD6, HMGN3, CRIPTO3, PPT1, PET117, MCUB, PLSCR3, FSD1L, LY6G6F-LY6G6D, KRT26, ADAM20, BDKRB1, PCSK9, GFRA1, ADAMDEC1, H3C13, OR52I2, OPALIN,
GADD45A, NDUFAF5, FSD2, COL4A5, MRC1, RDH12, PLIN4, ARRDC3, RASGRP3, XDH, C1QTNF7, ZNF235, HKDC1, SCGB2A1, VSTM2A, MON1B, SLC2A11, KIT, IFT122, ENAM, TSPAN13, NEDD1, ACOT12, OR5AN1, MNAT1,
CNKSR1, LCN15, SMIM40, RALYL, CDK8, ZNF197, HLA-DQA2, FCER1A, MANEA, PLEKHF2, DEGS1, TMOD1, FERRY3, GABARAPL2, GNRH2, ZNF133, PON2, NFATC4, UBE2U, GLT6D1, HLA-DOA, OR5I1, CD69, TFB1M, KCNE2,
ADAM7, IL2, P2RY13, OR52E4, CETN1, TAS2R8, PCDHB2, BEX3, DNAJC5, ADH6, H2BC13, LNC-LBCS, FPR1, PCDHGA1, H2AC4, GOLGA7, MTCL3, ANO5, NR1H4, CCDC30, SMIM20, CYP3A4, CYP3A5, SMOX, PZP,
LCE2C, USP26, HPS1, CAGE1, KIR2DL3, FSHB, CRADD, OR10G9, MYT1L, KRTAP4-8, SSPN, FER, METTL2A, SLC9A9, UGT1A7, KNG1, WDR18, ADAP1, GLYATL1B, HNRNPA3, PLA2G5, CEP128, JADE2, TSPAN19, LRRIQ1,
EHF, CCDC167, IPO7, TSGA13, MRPS14, BAG2, SNX8, SNRPC, IL31RA, RACGAP1, CCP110, CTNNBL1, JHY, ETNK1, C4BPB, PSMG4, USP50, SLC25A15, CTNNB1, ZFPM2, DTHD1, IL24, FUT1, FGF21, ADRA1B,
TAAR6, DEFB105B, ZNF354C, MAPK4, STEAP2, ZNF716, FDX1, WFDC8, IFITM3, GKN2, ST3GAL5, TRIM67, FYRD1, CSTL1, RERGL, NFIB, VCY1B, SORBS3, NRXN1, COL6A5, CAPZA2, WDR74, ZNF582, ZFAND6, TMEM9
